Organism: Caenorhabditis elegans
Source: WormEnrichr library Coexpression Predicted GO Biological Process 2018
Set type: genes predicted for the term from their co-expression with genes already linked to it

Genes (200):
gbb-1, gbb-2, daf-19, sol-1, rfip-1, ric-19, exc-7, hecw-1, mec-7, plx-2, jph-1, tyra-3, marc-5, unc-18, daf-10, frm-3, unc-14, npr-3, unc-31, ift-139, xbx-1, egl-19, sad-1, cpna-5, unc-70,
unc-3, tbc-18, Y42A5A.1, unc-82, Y67D8C.9, dyf-6, lgc-38, unc-77, egl-30, lin-2, klu-1, lin-59, lgc-55, egl-8, tmc-1, rab-3, unc-10, gsa-1, mec-1, slo-1, gcy-18, acr-12, unc-86, ccb-1, F21D12.3,
che-2, unc-73, ckk-1, daf-5, M03C11.1, unc-49, bbs-8, che-12, ast-1, mks-3, rrc-1, unc-80, stn-1, gcy-23, snt-4, dop-5, sem-4, rga-6, inpp-1, cmk-1, acy-2, unc-104, scd-2, tag-180, cdka-1,
mab-9, twk-43, unc-9, clip-1, ser-3, avr-14, unc-17, ubc-17, snt-1, unc-41, ptb-1, cca-1, unc-26, snf-11, pkc-1, gar-3, amt-3, dep-1, mef-2, che-3, gcy-8, mgl-3, gar-2, trp-1, dop-3,
lim-4, acr-6, tpa-1, kin-1, rgs-1, exp-1, rbf-1, F10E7.9, pde-1, madd-4, ptp-3, ceh-6, tbc-16, lgc-39, tbc-8, eat-16, unc-36, apb-1, twk-48, dyf-1, ace-3, frm-1, unc-103, mvk-1, egl-2,
kin-29, smp-1, nca-2, hlh-30, asd-2, dop-2, qui-1, jnk-1, dyc-1, cdk-14, rpm-1, dyf-2, glr-5, twk-13, abts-3, unc-79, nac-3, lad-2, mapk-15, hif-1, plc-1, unc-83, npr-23, glr-1, mec-14,
unc-8, dlk-1, pac-1, tom-1, cdkl-1, unc-13, ckr-2, unc-7, ncx-4, trk-1, acy-1, sulp-1, unc-43, uig-1, dsh-1, syd-1, glc-3, lgc-46, lgc-4, dat-1, bug-1, unc-38, zfh-2, unc-105, cha-1,
nmr-1, zfp-1, che-11, sng-1, jkk-1, B0198.3, zag-1, pros-1, unc-2, unc-96, unc-16, aex-3, pdfr-1, unc-25, lgc-31, mec-2, osm-3, pde-4, apl-1, unc-47, unc-115, feh-1, mec-18, mec-9, vab-3

Set: regulation of programmed cell death (GO:0043067)
